ectopic kidney
Homo sapiens, Harmonizome dataset HPO Gene-Disease Associations

A developmental defect in which a kidney is located in an abnormal anatomic position. (Human Phenotype Ontology, HP_0000086)

Link: http://compbio.charite.de/hpoweb/showterm?id=HP:0000086
Set type: phenotype
Association: gene-phenotype associations by mapping disease genes to disease phenotypes
Measurement: association by data aggregation

Genes (15):
FANCD2 RBBP8 FANCC HOXD13 JAM3 SALL4 FANCA CCBE1 KMT2D SLX4 GLI3 STRA6 DNA2 FANCE NIPBL
